Myeloid_leukemia_cell
Homo sapiens, Enrichr library Jensen TISSUES

Set type: genes or proteins expressed in a tissue or cell type
Resource: http://tissues.jensenlab.org/

Genes (14):
SF1, DHX32, MGAT1, NFU1, SOCS1, TFR2, TOMM22, TP53BP1, HHEX, BIRC5, CD44, NFE2L2, MCL1, GOPC
